Gene list: LINC02559
Species: Homo sapiens
Database: Enrichr library lncHUB lncRNA Co-Expression
Set type: genes whose expression correlates most with the named gene across public RNA-seq samples
Resource: https://amp.pharm.mssm.edu/lnchub/

Genes (100):
- PDZD4 (PDZ domain containing 4)
- LHFPL4 (LHFPL tetraspan subfamily member 4)
- TAGLN3 (transgelin 3)
- MAPK8IP1 (mitogen-activated protein kinase 8 interacting protein 1)
- GDAP1L1 (ganglioside induced differentiation associated protein 1 like 1)
- SCN3B (sodium voltage-gated channel beta subunit 3)
- TLCD3B (TLC domain containing 3B)
- UNC80 (unc-80 subunit of NALCN channel complex)
- TUB (TUB bipartite transcription factor)
- KIF3A (kinesin family member 3A)
- RUNDC3A (RUN domain containing 3A)
- CARMIL3 (capping protein regulator and myosin 1 linker 3)
- MAST1 (microtubule associated serine/threonine kinase 1)
- NDRG4 (NDRG family member 4)
- NAP1L5 (nucleosome assembly protein 1 like 5)
- GNAO1 (G protein subunit alpha o1)
- NYAP1 (neuronal tyrosine phosphorylated phosphoinositide-3-kinase adaptor 1)
- CACNG2 (calcium voltage-gated channel auxiliary subunit gamma 2)
- FBLL1 (fibrillarin like rRNA 2'-O-methyltransferase 1)
- RUFY3 (RUN and FYVE domain containing 3)
- GPR162 (G protein-coupled receptor 162)
- APC2 (APC regulator of Wnt signaling pathway 2)
- UNC79 (unc-79 subunit of NALCN channel complex)
- ARHGEF9 (Cdc42 guanine nucleotide exchange factor 9)
- NSG2 (neuronal vesicle trafficking associated 2)
- ATCAY (ATCAY kinesin light chain interacting caytaxin)
- DUSP26 (dual specificity phosphatase 26)
- PHYHIPL (phytanoyl-CoA 2-hydroxylase interacting protein like)
- SV2A (synaptic vesicle glycoprotein 2A)
- CCNI2 (cyclin I family member 2)
- TCEAL2 (transcription elongation factor A like 2)
- DPP6 (dipeptidyl peptidase like 6)
- CAMK2N2 (calcium/calmodulin dependent protein kinase II inhibitor 2)
- PHF21B (PHD finger protein 21B)
- RAB39B (RAB39B, member RAS oncogene family)
- NALF1 (NALCN channel auxiliary factor 1)
- KIAA0408 (KIAA0408)
- AP3B2 (adaptor related protein complex 3 subunit beta 2)
- BEX1 (brain expressed X-linked 1)
- PIANP (PILR alpha associated neural protein)
- SVOP (SV2 related protein)
- UNC13A (unc-13 homolog A)
- SCRT1 (scratch family transcriptional repressor 1)
- NRSN1 (neurensin 1)
- GDI1 (GDP dissociation inhibitor 1)
- YPEL4 (yippee like 4)
- SNAP91 (synaptosome associated protein 91)
- PSD (pleckstrin and Sec7 domain containing)
- CRMP1 (collapsin response mediator protein 1)
- NALCN (sodium leak channel, non-selective)
- SMIM18 (small integral membrane protein 18)
- APLP1 (amyloid beta precursor like protein 1)
- CELF4 (CUGBP Elav-like family member 4)
- KCNQ2 (potassium voltage-gated channel subfamily Q member 2)
- ELAVL4 (ELAV like RNA binding protein 4)
- CHRNB2 (cholinergic receptor nicotinic beta 2 subunit)
- SMIM45 (small integral membrane protein 45)
- SLC8A3 (solute carrier family 8 member A3)
- CLASP2 (cytoplasmic linker associated protein 2)
- ASIC4 (acid sensing ion channel subunit family member 4)
- SCAMP5 (secretory carrier membrane protein 5)
- FAIM2 (Fas apoptotic inhibitory molecule 2)
- BRSK2 (BR serine/threonine kinase 2)
- DNER (delta/notch like EGF repeat containing)
- SLC7A14 (solute carrier family 7 member 14)
- ADGRA1 (adhesion G protein-coupled receptor A1)
- ZDHHC22 (zDHHC palmitoyltransferase 22)
- NCAM1 (neural cell adhesion molecule 1)
- RIPPLY2 (ripply transcriptional repressor 2)
- REEP2 (receptor accessory protein 2)
- SCG3 (secretogranin III)
- SLC22A17 (solute carrier family 22 member 17)
- LRRC4C (leucine rich repeat containing 4C)
- GRIA4 (glutamate ionotropic receptor AMPA type subunit 4)
- INA (internexin neuronal intermediate filament protein alpha)
- TERF2IP (TERF2 interacting protein)
- NAP1L3 (nucleosome assembly protein 1 like 3)
- CEND1 (cell cycle exit and neuronal differentiation 1)
- FAM222A (family with sequence similarity 222 member A)
- RNF112 (ring finger protein 112)
- ASTN1 (astrotactin 1)
- DDX25 (DEAD-box helicase 25)
- RTP5 (receptor transporter protein 5 (putative))
- GRIK2 (glutamate ionotropic receptor kainate type subunit 2)
- MYT1 (myelin transcription factor 1)
- JPH4 (junctophilin 4)
- ASIC1 (acid sensing ion channel subunit 1)
- GPR173 (G protein-coupled receptor 173)
- ACTL6B (actin like 6B)
- SERP2 (stress associated endoplasmic reticulum protein family member 2)
- SEZ6L (seizure related 6 homolog like)
- ADGRB3 (adhesion G protein-coupled receptor B3)
- LASP1NB (LASP1 neighbor)
- TMEM179 (transmembrane protein 179)
- ST8SIA3 (ST8 alpha-N-acetyl-neuraminide alpha-2,8-sialyltransferase 3)
- GPR158 (G protein-coupled receptor 158)
- TMEM145 (transmembrane protein 145)
- FIMP1 (fertilization-influencing membrane protein 1)
- CELF3 (CUGBP Elav-like family member 3)
- AMER3 (APC membrane recruitment protein 3)
